microRNA set: MSH6
Species: Homo sapiens
Database: miEAA, NPInter mature

microRNAs (10):
hsa-miR-106b-3p hsa-miR-139-3p hsa-miR-140-3p hsa-miR-217-5p hsa-miR-23b-3p hsa-miR-324-3p hsa-miR-338-3p hsa-miR-615-3p hsa-miR-6807-3p hsa-miR-877-3p
